# Miglustat

Organism: Homo sapiens
Source: DSigDB
Evidence: approved drug, PubChem bioassay activity

Targets (4):
- GAA (alpha glucosidase): IC50 0.1 uM
- GANAB (glucosidase II alpha subunit)
- GBA2 (glucosylceramidase beta 2): IC50 0.23 uM
- UGCG (UDP-glucose ceramide glucosyltransferase)
